GeneRIF Biological Term Annotations
Organism: Homo sapiens
Source: Harmonizome
Statements describing functions of genes distilled from biomedical publications

spondylolisthesis: ESR1, GDF5
  A bone structure disease that has_material_basis_in displacement located_in set of vertebrae. (Human Disease Ontology, DOID_6682)
nhe6: RACK1, SLC9A1, SLC9A6, SLC9A9, TF
rickettsial: CXCL10, CXCL9, ISG15, USP18, VTN, XRCC6
perifollicular: CCL2, FCRL4, FOXP3, TIMP2
g17: GAST, JAK2, NEWENTRY, PGC, STAT3
mgc13096: PDCD2, PDCD2L
fibula: NOTCH2, RUNX2
  The outer and smaller of the two bones of the leg, which articulates proximally with the tibia and distally is joined to the tibia in a syndesmosis. (BRENDA Tissue and Enzyme Source Ontology, BTO_0002346)
sstudy: MGMT, SETX
mir2223p: ESR1, MIR222
sd1: FGF2, SDC1, TNF
segmentation: BMPER, DLL3, FLNB, LBR
  The regionalization process that divides an organism or part of an organism into a series of semi-repetitive parts, or segments, often arranged along a longitudinal axis. (Gene Ontology, GO_0035282)
dehiscence: COCH, HMX3, NTN1
  The opening of an anther, fruit or other structure, which permits the escape of reproductive bodies contained within it. (Gene Ontology, GO_0009900)
p16p15: CDKN2A, CDKN2B, TERT
creases: CDKN1C, HRAS, KRAS
interphotoreceptor: IMPG2, RBP3
saussureamine: CCR5, CXCR4
jarid1a: ANXA4, JMY, KDM5A, PGR, PTGER4, TP53
enteroviral: EIF2AK2, EIF5B, MCL1, TLR3
pipkc: HRH1, IL6
dock180elmo: ARF6, CRK, DOCK1, ELMO1
htlv: CCL22, SLC2A1, TGFB1, TP53
sky: AXL, MERTK, RANBP9, TYRO3
gram: CTSB, DHFR, TBC1D9, TLR2, TLR4
corosolic: INSR, PRKAA1
p00028: PTPN22, RRM1
scaix: CA9, MKI67
hypercapnia: ATP1A1, PRKAR1A, RELB
  Abnormally elevated blood carbon dioxide (CO2) level. (Human Phenotype Ontology, HP_0012416)
hyperkalemic: CUL3, KLHL3, SCN4A, TRPV5, WNK4
mir520a5p: MIR520A, STAT3
ganciclovir: ABCC4, CD8A, INSM1
  An oxopurine that is guanine substituted by a [(1,3-dihydroxypropan-2-yl)oxy]methyl group at position 9. Ganciclovir is an antiviral drug used to treat or prevent AIDS-related cytomegalovirus infections. (Chemical Entities of Biological Interest Ontology, CHEBI_465284)
